Organism: Homo sapiens
Source: MSigDB C2, Enrichment Map gene sets

Genes (7):
- MAPK3 (mitogen-activated protein kinase 3)
- DUSP9 (dual specificity phosphatase 9)
- DUSP2 (dual specificity phosphatase 2)
- MAPK8 (mitogen-activated protein kinase 8)
- DUSP8 (dual specificity phosphatase 8)
- DUSP4 (dual specificity phosphatase 4)
- MAPK14 (mitogen-activated protein kinase 14)

Pathway: BIOCARTA_DSP_PATHWAY
